Disease: MYOCARDIAL INFARCTION, SUSCEPTIBILITY TO
Species: Homo sapiens
Database: DisGeNET, curated associations
UMLS: C1832662
Class: Finding

Associated genes (6):
- ESR1 (estrogen receptor 1): score 0.30; GENOMICS_ENGLAND; 0 papers
- F7 (coagulation factor VII): score 0.30; GENOMICS_ENGLAND; 0 papers
- F13A1 (coagulation factor XIII A chain): score 0.30; GENOMICS_ENGLAND; 0 papers
- GCLC (glutamate-cysteine ligase catalytic subunit): score 0.30; GENOMICS_ENGLAND; 0 papers
- GCLM (glutamate-cysteine ligase modifier subunit): score 0.30; GENOMICS_ENGLAND; 0 papers
- ITGB3 (integrin subunit beta 3): score 0.30; GENOMICS_ENGLAND; 0 papers
